Cul4-RING E3 ubiquitin ligase complex (GO:0080008)
Drosophila melanogaster, FlyEnrichr library GO Cellular Component 2018

Set type: genes annotated to a Gene Ontology cellular component

Genes (10):
CG6325, CG9945, Cul4, DCAF12, Fbw5, mahj, Roc1a, Roc1b, Roc2, Tango4
